# phospholipid-translocating ATPase complex

Organism: Pseudomonas aeruginosa PAO1
Source: Gene Ontology annotations
Aspect: cellular component
Evidence codes: IBA biological aspect of ancestor

A protein complex that functions as a phospholipid-translocating P-Type ATPase.

Genes annotated directly (1):
- PA4456 (ABC transporter ATP-binding protein): part of, IBA

Identifier: GO:1990531
Synonyms: aminophospholipid translocase complex; APLT complex; P4-ATPase complex; phospholipid flippase complex
Parent terms: is a transporter complex
